vitamin D-dependent rickets type 1A
Xenopus laevis, Alliance of Genome Resources disease annotations

A vitamin D-dependent rickets that is characterized by abnormally low levels of calcitriol and that has material basis in mutation in the gene encoding 25-hydroxyvitamin D3-1-alpha-hydroxylase (CYP27B1) on chromosome 12q13.

Identifier: DOID:0080886
Synonyms: 1-alpha, 25-hydroxyvitamin D3 deficiency, selective; 1-alpha-hydroxylase deficiency; 25-Hydroxycholecalciferol-1-Hydroxylase Deficiency; CYP27B1-RELATED CONDITION; PDDR1A; PDDR IA
Parent terms: is a autosomal recessive disease; is a vitamin D-dependent rickets
Evidence codes: IEA electronic annotation

Associated genes (2):
- cyp27b1.L (cytochrome P450 family 27 subfamily B member 1 L homeolog): implicated via orthology, IEA based on CYP27B1 (Hsa)
- cyp27b1.S (cytochrome P450 family 27 subfamily B member 1 S homeolog): implicated via orthology, IEA based on CYP27B1 (Hsa)
